Organism: Homo sapiens
Source: miEAA, miRTarBase mature

microRNAs (1):
hsa-miR-335-5p

microRNA set: CCDC110
